ZNF174
Homo sapiens, miEAA, miRTarBase mature

microRNAs (35):
hsa-miR-373-3p, hsa-miR-6877-3p, hsa-miR-93-5p, hsa-miR-372-5p, hsa-miR-371a-5p, hsa-miR-302d-3p, hsa-miR-373-5p, hsa-miR-302b-3p, hsa-miR-302c-3p, hsa-miR-106b-5p, hsa-miR-20a-5p, hsa-miR-302a-3p, hsa-miR-106a-5p, hsa-miR-302e, hsa-miR-6819-3p, hsa-miR-520h, hsa-miR-17-5p, hsa-miR-3973, hsa-miR-520b-3p, hsa-miR-6752-3p, hsa-miR-520c-3p, hsa-miR-20b-5p, hsa-miR-520g-3p, hsa-miR-520e-3p, hsa-miR-92a-3p,
hsa-miR-372-3p, hsa-miR-526b-3p, hsa-miR-519d-3p, hsa-miR-371b-5p, hsa-miR-3159, hsa-miR-520a-3p, hsa-miR-6747-3p, hsa-miR-616-5p, hsa-miR-520d-3p, hsa-miR-877-5p
